Organism: Mus musculus
Source: Gene Ontology annotations
Aspect: biological process
Evidence codes: IBA biological aspect of ancestor; IDA direct assay; IEA electronic annotation; IMP mutant phenotype; ISO sequence orthology; ISS sequence or structural similarity

Genes annotated directly (14):
- Adar (adenosine deaminase, RNA-specific): acts upstream of or within, IMP PMID:19060901
- Cactin (cactin, spliceosome C complex subunit): involved in, ISS; IEA; ISO
- Mettl3 (methyltransferase 3, N6-adenosine-methyltransferase complex catalytic subunit): involved in, ISS; ISO
- Mmp12 (matrix metallopeptidase 12): involved in, IMP PMID:24784232
- Mul1 (mitochondrial ubiquitin ligase activator of NFKB 1): involved in, ISS; IEA; ISO
- Nlrc5 (NLR family, CARD domain containing 5): involved in, IDA PMID:20434986; IBA; IEA; ISO
- Ptpn2 (protein tyrosine phosphatase, non-receptor type 2): involved in, IMP PMID:11909529; IMP PMID:12138178; ISO
- Samhd1 (SAM domain and HD domain, 1): involved in, IMP PMID:23972988; IEA; ISO
- Smim30 (small integral membrane protein 30): involved in, IBA; IEA; ISO
- Stat2 (signal transducer and activator of transcription 2): involved in, IMP PMID:28165510; IEA; ISO
- Trex1 (three prime repair exonuclease 1): acts upstream of or within, IMP PMID:18724932
- Usp18 (ubiquitin specific peptidase 18): involved in, ISS; IEA
- Ythdf2 (YTH N6-methyladenosine RNA binding protein 2): involved in, ISS; IEA; ISO
- Ythdf3 (YTH N6-methyladenosine RNA binding protein 3): involved in, IMP PMID:30591559

Genes annotated directly: involved in, IEA; ISO (6):
Dcst1, Isg15, Cnot7, Oas3, Gigyf2, Ttll12

Genes annotated directly: involved in, ISO (7):
- Eif4e2 (eukaryotic translation initiation factor 4E member 2)
- Oas1a (2'-5' oligoadenylate synthetase 1A)
- Oas1c (2'-5' oligoadenylate synthetase 1C)
- Oas1d (2'-5' oligoadenylate synthetase 1D)
- Oas1e (2'-5' oligoadenylate synthetase 1E)
- Oas1f (2'-5' oligoadenylate synthetase 1F)
- Oas1h (2'-5' oligoadenylate synthetase 1H)

GO term: negative regulation of type I interferon-mediated signaling pathway
Any process that decreases the rate, frequency or extent of a type I interferon-mediated signaling pathway.
Identifier: GO:0060339
Synonyms: negative regulation of type I interferon-mediated signalling pathway
Parent terms: is a negative regulation of cytokine-mediated signaling pathway; is a negative regulation of innate immune response; is a regulation of type I interferon-mediated signaling pathway
Regulates: negatively regulates type I interferon-mediated signaling pathway
